microRNA set: protein localization to axon (GO:0099612)
Species: Homo sapiens
Database: miEAA, GO Annotations indirect mature

microRNAs (8):
- hsa-miR-216b-3p
- hsa-miR-218-5p
- hsa-miR-34a-5p
- hsa-miR-503-5p
- hsa-miR-598-5p
- hsa-miR-603
- hsa-miR-8088
- hsa-miR-8485
